Organism: Homo sapiens
Source: Gene Ontology annotations
Aspect: biological process
Evidence codes: IDA direct assay; IEA electronic annotation; TAS traceable author statement

Genes annotated directly (5):
- GART (phosphoribosylglycinamide formyltransferase, phosphoribosylglycinamide synthetase, phosphoribosylaminoimidazole synthetase): involved in, IEA
- GMPS (guanosine monophosphate synthase): involved in, TAS PMID:8089153
- PAICS (phosphoribosylaminoimidazole carboxylase and phosphoribosylaminoimidazolesuccinocarboxamide synthase): involved in, TAS PMID:2253271; IDA PMID:31600779
- PPAT (phosphoribosyl pyrophosphate amidotransferase): involved in, IEA
- SHMT1 (serine hydroxymethyltransferase 1): involved in, IDA PMID:11516159

Further genes annotated to more specific terms (5):
QNG1, APRT, HPRT1, PRPS1, ADA

GO term: purine nucleobase biosynthetic process
The chemical reactions and pathways resulting in the formation of purine nucleobases, one of the two classes of nitrogen-containing ring compounds found in DNA and RNA, which include adenine and guanine.
Identifier: GO:0009113
Synonyms: purine base anabolism; purine base biosynthesis; purine base biosynthetic process; purine base formation; purine base synthesis
Parent terms: is a purine nucleobase metabolic process; is a nucleobase biosynthetic process; is a purine-containing compound biosynthetic process
Child terms with annotated genes: purine nucleobase salvage (4); adenine biosynthetic process (2); guanine biosynthetic process (1); hypoxanthine biosynthetic process (3)
